# HIV-induced T cell apoptosis

Organism: Homo sapiens
Source: Enrichr library BioPlanet 2019
Set type: genes taking part in a curated pathway
Resource: https://tripod.nih.gov/bioplanet/

Genes (9):
CCR5, CD247, CD28, CD3D, CD3E, CD3G, CD4, FAS, FASLG
